# DNA Replication Pre-Initiation

Organism: Homo sapiens
Source: Harmonizome dataset Reactome Pathways 2014
Set type: pathway

Genes (82):
CDC45, CDC6, CDC7, CDK2, CDT1, DBF4, E2F1, E2F2, E2F3, GMNN, MCM10, MCM2, MCM3, MCM4, MCM5, MCM6, MCM7, MCM8, ORC1, ORC2, ORC3, ORC4, ORC5, ORC6, POLA1,
POLA2, POLE, POLE2, PRIM1, PRIM2, PSMA1, PSMA2, PSMA3, PSMA4, PSMA5, PSMA6, PSMA7, PSMA8, PSMB1, PSMB10, PSMB11, PSMB2, PSMB3, PSMB4, PSMB5, PSMB6, PSMB7, PSMB8, PSMB9, PSMC1,
PSMC2, PSMC3, PSMC4, PSMC5, PSMC6, PSMD1, PSMD10, PSMD11, PSMD12, PSMD13, PSMD14, PSMD2, PSMD3, PSMD4, PSMD5, PSMD6, PSMD7, PSMD8, PSMD9, PSME1, PSME2, PSME3, PSME4, PSMF1, RPA1,
RPA2, RPA3, RPA4, RPS27A, UBA52, UBB, UBC

Link: http://www.reactome.org/PathwayBrowser/#/R-HSA-69002
